Organism: Homo sapiens
Source: ChEA3 tissue library, skin
Content: genes co-expressed with the factor in samples of this tissue

Co-expressed genes (300):
TOPORSLP, RP11-61G24.1, RP11-323I14__A.1, GSTA6P, DEFB126, GXYLT1P2, PNLIPRP2, FECHP1, RP11-583F24.4, RP11-97F8.1, RP11-12D5.2, AC009969.1, RP11-434D2.8, RP11-359P18.8, AC097499.2, OR52P2P, MTND5P40, BMP15, AC152010.1, KB-226F1.5, OR52B1P, SDR42E1P5, VN1R6P, RPL7P3, SPINT3,
RGS21, FLYWCH1P1, CCDC42, RP11-585F1.8, RP11-691F15.1, AVPR1B, ALLC, OR4K12P, TRAV1-1, GAPDHP54, ACTL7B, RP11-554D14.4, COL6A4P2, IGHV7-81, RP11-182E14.1, OR6C68, H2AB1, SPATA31D3, VWC2L, DUX4L19, PPP1R26P4, OR4N2, NECAP1P1, DUX4L18, RPS7P2,
FIGLA, RP1-85D24.1, IGLCOR22-1, BTNL3, RP11-846F4.11, RP11-857B24.2, RAX, SLC9B1P4, SLC22A24, GPR31, CROCCP1, RARRES2P11, RP11-278C7.2, CH507-254M2.5, RP11-1E11.1, OR5AC1, OR4H12P, POTEB3, FSCB, SLC4A9, OR5AC4P, GAB4, ENO1P2, GUCY2GP, RP11-698E18.1,
OR4A2P, CTD-2501O3.2, RP11-776A13.2, CICP16, MTND1P5, RESP18, CLUHP8, AC005178.1, CHCT1, VN1R5, DEFB113, HMGB3P13, DRD5, PHB1P2, RP11-955H22.4, IGHVIII-20-2, ADAM24P, OR7E86P, CHMP1AP1, OR2B8, RP11-44N17.2, MTND5P4, CLUHP10, EIF4BP4, RP11-109E12.4,
RP11-768G7.1, SNAPC5P1, RP11-640A1.4, RP11-505P4.5, OR51A9P, HLA-S, AP000567.27, SIGLEC21P, RP11-118M12.2, RP11-495P10.4, CTD-2027G2.1, RP11-539D10.2, RP11-503I22.2, SPATA31D2P, SLC6A18, RP11-690C23.5, DUX4L33, TEKTL1, FTH1P27, OR2T2, AC103564.6, ADIG, SERPINA2, DUX4L17, RP11-179D22.1,
PTCHD3P2, HSPE1P16, RBMXL2, RP11-536C10.19, RP11-242C24.3, CEACAM16, CICP18, GNAT3, OR52I1, UROC1, GAD2, FAM27E2, MTND5P8, FAM201B, CICP19, IGLL3P, CNOT4P1, POLR3KP2, MLNR, OR8A1, CFHR2, OR51C4P, CYP11B1, RP11-501M7.1, SPMIP7,
TBXT, UPK3A, AC002069.6, TARDBPP1, VN1R71P, RPS3AP35, TM4SF5, TRIM50, OR2A4, WIZP1, MYADML2, C20orf202, RP11-598D12.4, TRIM53AP, RP11-511I11.2, RP11-1081L13.3, RP13-726E6.2, RP11-474C8.3, OR4C12, OR52K1, RP11-719L21.1, PABPC1P13, ADAM3B, OR10AD1, DMRTC1B,
TSPY6P, SLC7A15P, SCGB1D4, RP3-380C13.2, RP11-265D20.1, CR848007.5, GUSBP12, LMX1A, FAM177A1P1, RP3-455H14.1, FEN1P1, AC092568.1, WI2-2118C23.2, CTBP2P6, RP11-272M24.2, SALL4P2, CYP2C44, RP11-690C23.4, HMGCLL1, TEKT5, RP11-25D10.2, CORO7-PAM16, OR51A8P, RP13-395E19.4, TRIM43,
MTND1P4, OR6B1, DEFT1P2, OR7E108P, FCRL4, OR12D1, RP11-496I2.7, RFPL4AP1, BPIFA3, RP11-408E5.6, ACTL9, THAP12P8, RP11-38O23.7, RP11-709P2.1, UQCRBP3, RP11-613H2.1, IL27, NXPE2, GRXCR2, DOCK11P1, RP11-807E13.3, CTD-2537I9.19, LIPJ, MTCO3P2, ARF1P2,
ADAM21P1, MROH2B, FAM30C, HMGB3P32, SNX18P24, RP11-281P11.1, MSGN1, RP11-77B22.1, FAM90A8, CATSPER4, OR4K1, C2orf78, PPP3R2, KRT8P46, AL121657.4, TEX101, NKAIN1P1, RP11-973N13.2, CST5, KRT18P2, IL4, LLNLF-173C4.1, PGLYRP2, ADGRA1, RBPJL,
ACSM5P1, WDR87, RP11-62G11.1, HMGB3P19, NHERF4, KRT18P48, CYP2G1P, SLCO1B1, DUX4, ELOA3P, PRPS1L1, OLIG2, RP11-30H9.1, KRT18P67, CPO, AC124944.4, CTD-3145H4.1, MCF2L, RP11-17M15.2, EPX, CICP3, RP11-126O22.8, AC006987.6, RP11-402P6.13, RP11-136I13.2,
ARPP21, CTC-507E2.2, GKN2, EBAG9P1, RP11-757O6.7, NEUROD6, COL24A1, HIGD1AP13, SPTA1, RP11-452K20.1, TRIML1, CTD-2302E22.1, QRSL1P2, DRC11L, OR6C3, VN2R3P, CCDC154, MEIKIN, HAPLN2, IGBP1P3, CROCC, RP11-244B22.7, SNX18P2, RP3-382I10.3, RAP1GAP

Transcription factor: NEUROD4 (neuronal differentiation 4)
